Isocitrate dehydrogenases (IDH)
Drosophila melanogaster, FlyBase gene groups

Identifier: FBgg0001073
Parent terms: subgroup of Ch-oh oxidoreductases, nad or nadp as acceptor (OXRNAD)

Members (4):
- CG32026 (uncharacterized protein)
- CG3483 (uncharacterized protein)
- Idh (Isocitrate dehydrogenase)
- Idh3a (Isocitrate dehydrogenase 3a)
